Organism: Homo sapiens
Source: ScType database
Tissue: Stomach

Expressed markers (15):
- HBA2 (hemoglobin subunit alpha 2)
- KLF1 (KLF transcription factor 1)
- SLC4A1 (solute carrier family 4 member 1 (Diego blood group))
- HBG2 (hemoglobin subunit gamma 2)
- HBZ (hemoglobin subunit zeta)
- SPTA1 (spectrin alpha, erythrocytic 1)
- RNF224 (ring finger protein 224)
- HEMGN (hemogen)
- HBG1 (hemoglobin subunit gamma 1)
- HBM (hemoglobin subunit mu)
- HBA1 (hemoglobin subunit alpha 1)
- GYPB (glycophorin B (MNS blood group))
- NFE2 (nuclear factor, erythroid 2)
- ALAS2 (5'-aminolevulinate synthase 2)
- HBB (hemoglobin subunit beta)

Cell type: Erythroblasts, Stomach
